Organism: Homo sapiens
Source: Harmonizome dataset DISEASES Text-mining Gene-Disease Association Evidence Scores
Set type: disease
Association: gene-disease associations from automated text-mining of biomedical literature
Measurement: association by text-mining

Genes (10):
- JMJD6 (jumonji domain containing 6, arginine demethylase and lysine hydroxylase)
- ANXA2 (annexin A2)
- SLC2A1 (solute carrier family 2 member 1)
- TYR (tyrosinase)
- PGR (progesterone receptor)
- VWF (von Willebrand factor)
- ANGPT1 (angiopoietin 1)
- FOXO1 (forkhead box O1)
- CD34 (CD34 molecule)
- ESR1 (estrogen receptor 1)

Gene list: deep angioma
